ribonucleoside-diphosphate reductase activity, thioredoxin disulfide as acceptor
Canis lupus familiaris, Gene Ontology annotations

Catalysis of the reaction: 2'-deoxyribonucleoside diphosphate + thioredoxin disulfide + H2O = ribonucleoside diphosphate + thioredoxin. Thioredoxin disulfide is the oxidized form of thioredoxin.

Identifier: GO:0004748
Parent terms: is a ribonucleoside-diphosphate reductase activity
Aspect: molecular function
Evidence codes: IBA biological aspect of ancestor; IEA electronic annotation

Genes annotated directly (3):
- RRM1 (ribonucleotide reductase catalytic subunit M1): contributes to, IEA | enables, IEA; IBA
- RRM2 (ribonucleotide reductase regulatory subunit M2): enables, IEA; IBA
- RRM2B (ribonucleotide reductase regulatory TP53 inducible subunit M2B): enables, IEA; IBA
